Organism: Mus musculus
Source: miEAA, GO Annotations indirect mature

microRNAs (89):
mmu-miR-493-3p, mmu-miR-7b-5p, mmu-miR-3089-5p, mmu-miR-19b-3p, mmu-miR-1264-3p, mmu-miR-665-3p, mmu-miR-200b-3p, mmu-miR-669n, mmu-miR-1193-3p, mmu-miR-106a-5p, mmu-miR-466p-3p, mmu-miR-331-3p, mmu-miR-17-5p, mmu-miR-122-5p, mmu-miR-1843a-5p, mmu-miR-692, mmu-miR-3475-3p, mmu-miR-369-3p, mmu-miR-761, mmu-miR-129-1-3p, mmu-miR-706, mmu-miR-466l-3p, mmu-miR-876-5p, mmu-miR-5114, mmu-miR-362-3p,
mmu-miR-466q, mmu-miR-335-3p, mmu-miR-5101, mmu-miR-3085-3p, mmu-miR-491-5p, mmu-miR-3471, mmu-miR-26a-5p, mmu-miR-599, mmu-miR-3079-5p, mmu-miR-541-5p, mmu-miR-1946a, mmu-miR-669c-3p, mmu-miR-467f, mmu-miR-3082-5p, mmu-miR-135a-5p, mmu-miR-5099, mmu-miR-10a-5p, mmu-miR-590-3p, mmu-miR-3106-5p, mmu-miR-214-3p, mmu-miR-16-5p, mmu-miR-139-5p, mmu-miR-375-3p, mmu-miR-466f-3p, mmu-miR-804,
mmu-miR-129-5p, mmu-miR-124-3p, mmu-miR-377-3p, mmu-miR-340-5p, mmu-miR-296-5p, mmu-miR-3064-5p, mmu-miR-425-5p, mmu-miR-9-5p, mmu-miR-5129-5p, mmu-miR-362-5p, mmu-miR-466c-3p, mmu-miR-298-5p, mmu-miR-1195, mmu-let-7b-5p, mmu-miR-24-3p, mmu-miR-3470a, mmu-miR-223-3p, mmu-miR-181a-5p, mmu-miR-1896, mmu-miR-546, mmu-miR-3076-3p, mmu-miR-342-3p, mmu-miR-129-2-3p, mmu-miR-301b-3p, mmu-miR-466h-3p,
mmu-miR-1967, mmu-miR-759, mmu-miR-1970, mmu-miR-3971, mmu-miR-329-3p, mmu-miR-5135, mmu-miR-466b-3p, mmu-miR-15a-5p, mmu-miR-20a-5p, mmu-miR-5133, mmu-miR-10b-5p, mmu-miR-324-3p, mmu-miR-709, mmu-miR-374b-5p

microRNA set: COPII-coated ER to Golgi transport vesicle (GO:0030134)
